Organism: Homo sapiens
Source: MSigDB 2026.2.Hs, GO biological process

Members (123):
LCN2, GLRA2, SLC38A9, NTRK1, CHUK, ATP6V1E1, EGFR, COL18A1, GRIN2D, HMGCS2, ATP6V1D, SESN3, LAMTOR4, PCNA, CDO1, GCLC, TMBIM6, SH3BP4, GSTP1, RBX1, AMIGO1, GLRA1, GRIN1, CPEB1, LYN,
NFE2L2, MTOR, CPEB3, ATP6V0D1, PPP1R9B, MIR545, CASP3, HSPA9, CAPN2, RRAGD, AIFM1, JUND, PKD2, GHSR, KLHL22, RRAGA, ATP2B4, KCNB1, SST, ALAD, HNF1A, XBP1, MIR455, CASTOR3P, KCNC2,
PIK3C3, IPO5, BCL11A, MIR95, RRAGB, MIR224, TNF, F7, PDX1, STAMBPL1, CASTOR2, MAT2A, HNRNPAB, SPAAR, SLC7A5, ATP6AP1, FYN, SESN1, RPTOR, AVPR1A, PRMT1, SIPA1, CPS1, TOMM20, EP300,
ATP6V1A, UBR1, CREB1, MIR342, CUL3, LARS1, LRP11, PIK3CA, ASS1, EIF2S1, KLF2, HNRNPD, LAMTOR2, MIR762, GPRC6A, PNPLA3, CYBA, TOMM70, MIR421, EDN1, HCN1, PKD2L1, PLEC, TUBA1A, RRAGC,
SAMTOR, HPCA, NEURL1, MTHFR, CPEB4, PRKN, MYD88, ATP6V0C, MIR92A1, MEAK7, LAMTOR1, UBR2, GRIA1, CASTOR1, SIX1, BAIAP2, LAMTOR5, VEGFA, GCLM, CYBB, SESN2, NSMF, LAMTOR3

Gene list: GOBP_RESPONSE_TO_ACID_CHEMICAL
response to acid chemical
Exact source: GO:0001101
